OR10A5 (Homo sapiens): relations recorded in MSigDB transcription factor motif sets

OR10A5 has its expression controlled by ESRRA; HNF1A; LEF1; NFE2L1; POU2F1; POU3F2; SF1.